Relations of Homo sapiens ATP5F1C in curated interaction databases, through Pathway Commons

ATP5F1C interacts with AARS2 (BioGRID) [PMID 34079125]; AASS (BioGRID) [PMID 31536960]; ABCA2 (BioGRID) [PMID 33961781]; ACAD9 (IntAct/BioGRID) [PMID 23260140, 32877691]; ACADM (BioGRID) [PMID 26344197]; ACE2 (BioGRID) [PMID 34709727, 36057605]; ACTB (BioGRID) [PMID 31536960]; ADGRL3 (IntAct/BioGRID) [PMID 30021884]; ADRB2 (BioGRID) [PMID 23798571]; AGO1 (IntAct) [PMID 17932509]; AGO2 (IntAct) [PMID 17932509]; AGO4 (IntAct/BioGRID) [PMID 19167051]; AGPS (BioGRID) [PMID 31536960]; AGR2 (BioGRID) [PMID 30575818]; AHSA1 (BioGRID) [PMID 26344197]; AIFM1 (IntAct/BioGRID) [PMID 29568061]; ANKRD34C (BioGRID) [PMID 31536960]; ANKRD55 (BioGRID) [PMID 31620119]; APOE (BioGRID) [PMID 31536960]; APP (IntAct/BioGRID) [PMID 21244100, 21832049, 30664241]; ARF1 (BioGRID) [PMID 35844135]; ARF6 (BioGRID) [PMID 34079125]; ARHGAP19 (IntAct/BioGRID) [PMID 32203420]; ARHGAP31 (IntAct/BioGRID) [PMID 32203420]; ARHGEF10L (BioGRID) [PMID 32203420].
ATP5F1C interacts with ASB3 (BioGRID) [PMID 24337577]; ASB5 (BioGRID) [PMID 24337577]; ATF2 (IntAct) [PMID 20195357]; ATG16L1 (BioGRID) [PMID 30196744]; ATP1A1 (BioGRID) [PMID 26344197]; ATP5F1A (IntAct/BioGRID/HPRD) [PMID 8065448, 19688755, 22939629, 23260140, 26344197, 27499296 and 1 more]; ATP5F1B (IntAct/BioGRID/HPRD) [PMID 8065448, 19688755, 22939629, 23260140, 26344197, 28514442 and 2 more]; ATP5F1D (IntAct/BioGRID) [PMID 19688755, 23260140, 26344197, 28514442, 33961781]; ATP5F1E (IntAct/BioGRID) [PMID 30021884]; ATP5IF1 (IntAct/BioGRID) [PMID 28514442, 33961781]; ATP5MC1 (BioGRID) [PMID 33961781]; ATP5ME (IntAct/BioGRID) [PMID 19688755, 33961781]; ATP5MF (IntAct) [PMID 19688755]; ATP5MG (IntAct/BioGRID) [PMID 19688755, 23260140, 26344197, 33961781]; ATP5PB (IntAct/BioGRID) [PMID 19688755, 22939629, 23260140, 26186194, 26344197, 28514442 and 1 more]; ATP5PD (IntAct/BioGRID) [PMID 19688755, 23260140, 33961781]; ATP5PF (IntAct/BioGRID) [PMID 19688755, 33961781]; ATP5PO (IntAct/BioGRID) [PMID 23260140, 26344197, 33961781]; ATP6V0C (BioGRID) [PMID 33961781]; ATP6V0D1 (BioGRID) [PMID 26344197]; ATP6V1A (BioGRID) [PMID 22939629, 26344197, 31536960]; ATP6V1B1 (BioGRID) [PMID 22939629]; ATP6V1B2 (BioGRID) [PMID 26344197]; ATXN3 (BioGRID) [PMID 30455355]; AURKAIP1 (IntAct/BioGRID) [PMID 29568061].
ATP5F1C interacts with AURKB (BioGRID) [PMID 31586073]; B3GAT3 (BioGRID) [PMID 33961781]; BCAP31 (BioGRID) [PMID 31536960]; BCKDHA (BioGRID) [PMID 31536960]; BET1 (IntAct/BioGRID) [PMID 29568061]; BIRC3 (BioGRID) [PMID 30948266]; BLK (IntAct/BioGRID) [PMID 25852190]; BMI1 (IntAct) [PMID 34316702]; BMPR1A (BioGRID) [PMID 27684187]; BRD4 (BioGRID) [PMID 30554943]; BRD7 (BioGRID) [PMID 30940648]; BTF3 (BioGRID) [PMID 33644029]; C15orf48 (BioGRID) [PMID 27499296]; C1QBP (BioGRID) [PMID 32877691]; C9orf78 (BioGRID) [PMID 35241646]; CA12 (IntAct/BioGRID/HPRD) [PMID 16169070]; CALCOCO2 (BioGRID) [PMID 33545068]; CALR (BioGRID) [PMID 31536960]; CANX (IntAct/BioGRID) [PMID 29568061, 31536960]; CCDC8 (BioGRID) [PMID 24711643]; CCND3 (IntAct/BioGRID/HPRD) [PMID 16169070]; CCNF (BioGRID) [PMID 33729478, 36114006]; CCT6A (BioGRID) [PMID 26344197]; CCT6B (BioGRID) [PMID 26344197]; CCT7 (IntAct/BioGRID/HPRD) [PMID 16169070].
ATP5F1C interacts with CD59 (BioGRID) [PMID 33961781]; CDC42 (BioGRID) [PMID 31478661]; CDK7 (BioGRID) [PMID 36042349]; CDK9 (BioGRID) [PMID 27684187]; CEP57 (BioGRID) [PMID 23443559]; CERS2 (BioGRID) [PMID 33961781]; CERS6 (BioGRID) [PMID 33961781]; CFTR (IntAct) [PMID 29924966, 36012204]; CHCHD10 (BioGRID) [PMID 27499296]; CHCHD2 (BioGRID) [PMID 27499296]; CHD3 (BioGRID) [PMID 28977666]; CHD4 (BioGRID) [PMID 28977666]; CHMP2B (IntAct/BioGRID/HPRD) [PMID 16169070]; CISD3 (BioGRID) [PMID 27499296]; CIT (BioGRID) [PMID 31586073]; CLEC16A (BioGRID) [PMID 36538041]; CLPP (BioGRID) [PMID 32628020]; CLTC (BioGRID) [PMID 26344197]; COA3 (BioGRID) [PMID 31536960]; COIL (BioGRID) [PMID 34079125]; COPG2 (BioGRID) [PMID 33961781]; COQ2 (IntAct/BioGRID) [PMID 27499296, 29128334]; COQ6 (BioGRID) [PMID 27499296]; COQ7 (BioGRID) [PMID 27499296]; COQ8B (BioGRID) [PMID 27499296].
ATP5F1C interacts with COQ9 (BioGRID) [PMID 27499296]; CORO1C (BioGRID) [PMID 31536960]; COX14 (IntAct/BioGRID) [PMID 29568061]; COX15 (IntAct/BioGRID) [PMID 29128334, 33961781]; COX4I1 (IntAct/BioGRID) [PMID 29568061, 31536960]; COX5A (BioGRID) [PMID 31536960]; COX7A2 (BioGRID) [PMID 31536960]; COX7A2L (BioGRID) [PMID 31536960]; COX7C (BioGRID) [PMID 31536960]; COX8A (BioGRID) [PMID 34079125]; CS (BioGRID) [PMID 34079125]; CSNK1A1 (BioGRID) [PMID 27684187]; CTCF (BioGRID) [PMID 30459231]; CTNNB1 (BioGRID) [PMID 31536960]; CTSL (BioGRID) [PMID 34709727]; CUL3 (BioGRID) [PMID 21145461, 35563538]; CYB5R3 (BioGRID) [PMID 31536960]; CYC1 (BioGRID) [PMID 31536960]; DDOST (BioGRID) [PMID 26344197]; DDRGK1 (BioGRID) [PMID 32807901]; DHCR24 (BioGRID) [PMID 33961781]; DLST (IntAct/BioGRID) [PMID 29128334]; DMAC2L (IntAct) [PMID 19688755]; DNM1L (IntAct) [PMID 30914652]; DPF2 (BioGRID) [PMID 28533407].
ATP5F1C interacts with DPP3 (IntAct/BioGRID/HPRD) [PMID 16169070]; DPP4 (BioGRID) [PMID 34709727]; DUX4 (IntAct/BioGRID) [PMID 26816005]; ECSIT (IntAct) [PMID 23260140]; ECT2 (BioGRID) [PMID 31586073]; EFTUD2 (BioGRID) [PMID 28515276]; EGFR (IntAct/BioGRID/HPRD) [PMID 16169070, 19531499]; EGLN3 (BioGRID) [PMID 26972000]; EI24 (BioGRID) [PMID 33961781]; EIF2S2 (BioGRID) [PMID 27082860]; ELOF1 (IntAct/BioGRID/HPRD) [PMID 16169070]; EPHB6 (IntAct/BioGRID) [PMID 35384245]; ERBB2 (IntAct/BioGRID) [PMID 24189400, 35384245]; ERCC6 (BioGRID) [PMID 31722399]; ESR1 (IntAct/BioGRID) [PMID 31527615]; ESR2 (BioGRID) [PMID 29509190]; ESRRB (BioGRID) [PMID 24189400]; ETFA (BioGRID) [PMID 26344197]; EZH2 (BioGRID) [PMID 24457600, 36517590]; F2RL1 (BioGRID) [PMID 33961781]; FAM120A (BioGRID) [PMID 34133714]; FAM241B (BioGRID) [PMID 33961781]; FARP1 (HPRD) [PMID 16169070]; FBXO6 (BioGRID) [PMID 22268729]; FBXO7 (BioGRID) [PMID 27503909].
ATP5F1C interacts with FBXW7 (BioGRID) [PMID 33658012]; FHIP1A (IntAct) [PMID 34882091]; FMC1 (BioGRID) [PMID 27499296]; FN1 (IntAct/BioGRID) [PMID 19738201]; FOXRED1 (IntAct) [PMID 23260140]; GABARAPL1 (IntAct) [PMID 20562859]; GATA4 (BioGRID) [PMID 35182466]; GATD3 (BioGRID) [PMID 32877691]; GDPD2 (IntAct/BioGRID/HPRD) [PMID 16169070]; GLS (BioGRID) [PMID 31536960]; GOLGA2 (IntAct/BioGRID) [PMID 29568061]; GOLGA5 (BioGRID) [PMID 33961781]; GOLGB1 (BioGRID) [PMID 33961781]; GPR35 (BioGRID) [PMID 33961781]; H4C1 (BioGRID) [PMID 30804502]; H4C11 (BioGRID) [PMID 30804502]; H4C12 (BioGRID) [PMID 30804502]; H4C13 (BioGRID) [PMID 30804502]; H4C14 (BioGRID) [PMID 30804502]; H4C15 (BioGRID) [PMID 30804502]; H4C16 (BioGRID) [PMID 30804502]; H4C2 (BioGRID) [PMID 30804502]; H4C3 (BioGRID) [PMID 30804502]; H4C4 (BioGRID) [PMID 30804502]; H4C5 (BioGRID) [PMID 30804502].
ATP5F1C interacts with H4C6 (BioGRID) [PMID 30804502]; H4C8 (BioGRID) [PMID 30804502]; H4C9 (BioGRID) [PMID 30804502]; HADHA (BioGRID) [PMID 31536960]; HADHB (BioGRID) [PMID 31536960]; HAPSTR1 (BioGRID) [PMID 33660365]; HDAC6 (BioGRID) [PMID 35676659]; HECTD1 (BioGRID) [PMID 29511261, 33711283]; HEXIM1 (BioGRID) [PMID 29845934]; HK1 (IntAct/BioGRID) [PMID 29568061]; HNF4A (BIND) [PMID 14988562]; HSD17B12 (BioGRID) [PMID 26344197]; HSF1 (BioGRID) [PMID 36339263]; HSP90AA1 (BioGRID) [PMID 31536960]; HSP90AB1 (BioGRID) [PMID 31536960]; HSP90B1 (BioGRID) [PMID 31536960]; HSPD1 (IntAct/BioGRID) [PMID 29568061]; HTR1B (BioGRID) [PMID 33961781]; HUWE1 (BioGRID) [PMID 25147182]; IFITM3 (IntAct/BioGRID) [PMID 30833792]; IGF1R (IntAct/BioGRID) [PMID 35384245]; IMMT (BioGRID) [PMID 22939629, 31536960]; INS (BioGRID) [PMID 32457219]; ITFG1 (BioGRID) [PMID 25437307]; ITIH2 (IntAct/BioGRID/HPRD) [PMID 16169070].
ATP5F1C interacts with JUN (IntAct) [PMID 25609649]; KDSR (BioGRID) [PMID 33961781]; KIF14 (BioGRID) [PMID 31586073]; KIF20A (BioGRID) [PMID 31586073]; KIF23 (BioGRID) [PMID 31586073]; KLF16 (IntAct/BioGRID) [PMID 35140242]; KLF8 (IntAct/BioGRID) [PMID 35140242]; L1TD1 (IntAct) [PMID 25702638]; LAMTOR2 (BioGRID) [PMID 31536960]; LARP7 (BioGRID) [PMID 26725010, 29845934]; LARS1 (BioGRID) [PMID 27684187]; LETM1 (BioGRID) [PMID 31536960]; LGALS3 (BioGRID) [PMID 24755837]; LGALS9 (BioGRID) [PMID 31995728]; LIN28A (IntAct) [PMID 34816099]; LMAN1 (BioGRID) [PMID 26344197]; LOX (BioGRID) [PMID 31536960]; LPCAT3 (BioGRID) [PMID 33961781]; LRPPRC (BioGRID) [PMID 31536960]; LRRK2 (IntAct) [PMID 31046837]; MAGEA9 (BioGRID) [PMID 33961781]; MAGEA9B (BioGRID) [PMID 33961781]; MAIP1 (BioGRID) [PMID 27499296]; MAP1B (BioGRID) [PMID 35777956]; MAPK6 (IntAct/BioGRID) [PMID 26972000].
ATP5F1C interacts with MAPT (IntAct) [PMID 35063084]; MARCKS (BioGRID) [PMID 34079125]; MAX (BIND) [PMID 12808131]; MBOAT7 (BioGRID) [PMID 33961781]; MCCC2 (BioGRID) [PMID 27499296]; MCM2 (BioGRID) [PMID 25963833]; MCUB (BioGRID) [PMID 32877691]; MED15 (IntAct/BioGRID/HPRD) [PMID 16169070]; MED20 (IntAct/BioGRID) [PMID 25281560]; MED4 (IntAct/BioGRID) [PMID 25281560]; MEOX2 (BioGRID) [PMID 32296183]; MET (IntAct/BioGRID) [PMID 35384245]; MGST3 (IntAct/BioGRID) [PMID 29568061, 31536960]; MPP1 (IntAct/BioGRID/HPRD) [PMID 16169070]; MRM1 (BioGRID) [PMID 29568061]; MRPL58 (IntAct/BioGRID) [PMID 20186120]; MRRF (BioGRID) [PMID 32877691]; MSMO1 (BioGRID) [PMID 33961781]; MT-ATP6 (IntAct/BioGRID) [PMID 23260140, 33961781]; MT-ATP8 (BioGRID) [PMID 33961781]; MT-CO1 (BioGRID) [PMID 33961781]; MT-CO2 (BioGRID) [PMID 26344197, 31536960]; MTCH2 (BioGRID) [PMID 26344197, 31536960]; MTG2 (BioGRID) [PMID 32877691]; MYC (BIND/IntAct/BioGRID) [PMID 12808131, 17314511, 21150319, 29467282, 35013218, 36424410].
ATP5F1C interacts with MYCN (BioGRID) [PMID 35013218]; MYL12A (BioGRID) [PMID 31536960]; NCAPD3 (IntAct) [PMID 29028794]; NDUFA12 (BioGRID) [PMID 22939629]; NDUFA4 (BioGRID) [PMID 27499296, 31536960]; NDUFA9 (BioGRID) [PMID 31536960, 33961781]; NDUFAF4 (BioGRID) [PMID 27499296]; NDUFAF5 (BioGRID) [PMID 27499296]; NDUFAF8 (BioGRID) [PMID 27499296]; NDUFB3 (IntAct/BioGRID/HPRD) [PMID 16169070]; NDUFB9 (BioGRID) [PMID 22939629]; NDUFS1 (BioGRID) [PMID 22939629, 31536960]; NDUFS2 (BioGRID) [PMID 31536960]; NDUFS3 (BioGRID) [PMID 27499296, 31536960]; NDUFS4 (BioGRID) [PMID 26344197]; NDUFS5 (BioGRID) [PMID 31536960]; NDUFS7 (BioGRID) [PMID 31536960]; NDUFS8 (BioGRID) [PMID 31536960]; NDUFV1 (BioGRID) [PMID 31536960]; NEK4 (IntAct/BioGRID) [PMID 25798074]; NFKB1 (IntAct) [PMID 25609649]; NGEF (IntAct/BioGRID/HPRD) [PMID 16169070]; NIPSNAP1 (BioGRID) [PMID 31536960]; NR2C2 (BioGRID) [PMID 30463901]; NTRK1 (IntAct/BioGRID) [PMID 25921289, 35384245].
ATP5F1C interacts with NTSR1 (BioGRID) [PMID 33961781]; NUP155 (BioGRID) [PMID 34079125]; OCIAD1 (BioGRID) [PMID 27499296]; OGDH (BioGRID) [PMID 31536960]; OPA3 (BioGRID) [PMID 27499296]; OPRL1 (BioGRID) [PMID 33961781]; OTUB1 (IntAct/BioGRID) [PMID 26752685]; P2RY1 (BioGRID) [PMID 33961781]; P2RY6 (IntAct/BioGRID) [PMID 30833792]; P4HA1 (BioGRID) [PMID 31536960]; PAFAH1B1 (BioGRID) [PMID 37689310]; PAGE4 (BioGRID) [PMID 32698014]; PANX1 (BioGRID) [PMID 33961781]; PAWR (IntAct/HPRD) [PMID 16169070]; PCCB (BioGRID) [PMID 31536960]; PDHA1 (BioGRID) [PMID 31536960, 34079125]; PDHB (BioGRID) [PMID 31536960]; PDK1 (IntAct/BioGRID) [PMID 29568061]; PEX3 (BioGRID) [PMID 34079125]; PHB1 (BioGRID) [PMID 27025967, 31536960]; PHB2 (BioGRID) [PMID 31536960]; PIAS1 (BioGRID) [PMID 34537242]; PILRB (BioGRID) [PMID 33961781]; PJA1 (IntAct/BioGRID/HPRD) [PMID 16169070]; PLEKHA4 (BioGRID) [PMID 31091453].
ATP5F1C interacts with PLGRKT (IntAct) [PMID 29568061]; PNO1 (IntAct/BioGRID/HPRD) [PMID 16169070]; POLA2 (IntAct/BioGRID) [PMID 16169070]; POLR1E (BioGRID) [PMID 34079125]; POLR1G (BioGRID) [PMID 34079125]; PREB (BioGRID) [PMID 31536960]; PRKN (BioGRID) [PMID 24244333, 32929329, 35256949]; PTBP1 (BioGRID) [PMID 26344197]; PTCH1 (BioGRID) [PMID 26885983]; PTEN (BioGRID) [PMID 26561776]; PTN (IntAct/BioGRID/HPRD) [PMID 16169070]; PTPMT1 (BioGRID) [PMID 27499296]; PTPN5 (IntAct/BioGRID) [PMID 28330616]; PTRH2 (BioGRID) [PMID 29568061]; RAB11A (IntAct/BioGRID) [PMID 29568061]; RAB5IF (BioGRID) [PMID 31536960]; RAB9A (IntAct/BioGRID) [PMID 29568061]; RB1CC1 (BioGRID) [PMID 34226595]; RC3H1 (BioGRID) [PMID 26170170]; RECQL4 (BioGRID) [PMID 29229926]; RETREG3 (BioGRID) [PMID 33961781]; RHOA (BioGRID) [PMID 31871319]; RHOG (BioGRID) [PMID 31871319]; RHOJ (BioGRID) [PMID 31871319]; RIGI (BioGRID) [PMID 32513696].
ATP5F1C interacts with RIPK4 (IntAct/BioGRID) [PMID 26972000]; RNF113A (BioGRID) [PMID 35819319]; RNF2 (BioGRID) [PMID 24457600]; RNF8 (BioGRID) [PMID 35831895]; RPN1 (BioGRID) [PMID 26344197]; RTN4 (BioGRID) [PMID 35271311]; RUFY1 (BioGRID) [PMID 36282215]; SAV1 (IntAct/BioGRID) [PMID 24255178]; SCAMP2 (BioGRID) [PMID 33961781]; SCCPDH (BioGRID) [PMID 31536960]; SCO1 (IntAct/BioGRID) [PMID 29568061]; SEC62 (BioGRID) [PMID 32788342]; SERPINA1 (BioGRID) [PMID 21988832]; SFXN1 (IntAct/BioGRID) [PMID 29568061]; SGCZ (BioGRID) [PMID 33961781]; SHMT2 (BioGRID) [PMID 31536960]; SLC16A11 (IntAct) [PMID 28666119]; SLC19A2 (BioGRID) [PMID 33961781]; SLC25A1 (BioGRID) [PMID 27684187]; SLC35F2 (BioGRID) [PMID 33961781]; SLC38A1 (BioGRID) [PMID 33961781]; SLC43A3 (BioGRID) [PMID 33961781]; SMARCB1 (IntAct) [PMID 30108113]; SNAI1 (BioGRID) [PMID 29331416]; SNAP25 (IntAct) [PMID 30610939].
ATP5F1C interacts with SND1 (BioGRID) [PMID 31536960]; SNX15 (BioGRID) [PMID 33961781]; SOAT1 (IntAct/BioGRID) [PMID 29128334]; SOX2 (BioGRID) [PMID 34732716]; SOX6 (IntAct/BioGRID) [PMID 35140242]; SPATA20 (BioGRID) [PMID 27499296]; SPRTN (BioGRID) [PMID 33567341]; SPRYD4 (BioGRID) [PMID 27499296]; SSBP1 (BioGRID) [PMID 22939629]; SSR1 (BioGRID) [PMID 26344197]; SSR4 (BioGRID) [PMID 26344197]; STARD8 (BioGRID) [PMID 32203420]; STAU1 (BioGRID) [PMID 23125841]; STIP1 (BioGRID) [PMID 33239621]; STK38L (IntAct) [PMID 30108113]; SUGCT (BioGRID) [PMID 27499296]; SURF4 (BioGRID) [PMID 33961781]; SUZ12 (BioGRID) [PMID 24457600]; TAL1 (IntAct/BioGRID) [PMID 35140242]; TAS2R19 (BioGRID) [PMID 33961781]; TECR (BioGRID) [PMID 26344197]; TGOLN2 (IntAct/BioGRID) [PMID 29568061]; TIPARP (BioGRID) [PMID 35439318]; TMEM120A (BioGRID) [PMID 33961781]; TMEM161A (BioGRID) [PMID 33961781].
ATP5F1C interacts with TMEM87A (BioGRID) [PMID 33961781]; TMPRSS11B (BioGRID) [PMID 34709727]; TMPRSS2 (BioGRID) [PMID 34709727]; TNF (BioGRID) [PMID 27545878]; TOMM20 (IntAct/BioGRID) [PMID 29568061]; TOMM22 (IntAct/BioGRID) [PMID 29568061, 31536960]; TOMM40 (BioGRID) [PMID 31536960]; TOMM5 (BioGRID) [PMID 31536960]; TPP1 (BioGRID) [PMID 31536960]; TRIM28 (BioGRID) [PMID 29955894]; TRIM67 (BioGRID) [PMID 36215168]; TRIP4 (BioGRID) [PMID 27684187]; TRMT61B (IntAct/BioGRID) [PMID 29568061]; TSFM (BioGRID) [PMID 32877691]; TUBA1A (IntAct/BioGRID) [PMID 29568061]; TUBG1 (IntAct/BioGRID) [PMID 29568061]; TYRO3 (IntAct/BioGRID) [PMID 35384245]; UBC (BioGRID) [PMID 16196087]; UBE2O (BioGRID) [PMID 36273042]; UFL1 (BioGRID) [PMID 32807901]; UNC93B1 (IntAct/BioGRID) [PMID 30833792, 33961781]; UQCRC1 (BioGRID) [PMID 22939629, 31536960]; UQCRC2 (BioGRID) [PMID 26344197, 31536960]; UQCRQ (BioGRID) [PMID 26344197, 31536960]; VAV1 (BioGRID) [PMID 32203420].
ATP5F1C interacts with VAV3 (BioGRID) [PMID 32203420]; VCAM1 (IntAct/BioGRID) [PMID 19738201, 22623428]; VDAC1 (IntAct/BioGRID) [PMID 23260140, 26344197, 29128334, 31536960]; VDAC2 (IntAct/BioGRID) [PMID 23260140, 26344197, 31536960]; VDAC3 (IntAct/BioGRID) [PMID 23260140, 26344197, 31536960]; VIPR1 (BioGRID) [PMID 33961781]; VIPR2 (BioGRID) [PMID 33961781]; VIRMA (BioGRID) [PMID 29507755]; WDR5 (BioGRID) [PMID 33022573]; WWOX (BioGRID) [PMID 30619736]; XYLT2 (BioGRID) [PMID 33961781]; YIF1B (BioGRID) [PMID 33961781]; ZC3H7A (BioGRID) [PMID 30995489]; ZFYVE27 (IntAct/BioGRID) [PMID 28514442]; ZNF337 (IntAct/HPRD) [PMID 16169070]; ZNF598 (BioGRID) [PMID 28685749]; ZNF746 (BioGRID) [PMID 25315684]; ZNF782 (BioGRID) [PMID 31536960]; ZRANB1 (BioGRID) [PMID 35944360].
ATP5F1C is in a complex with ATP5F1A (IntAct/CORUM) [PMID 12110673, 14681455, 25938092, 26297831]; ATP5F1B (IntAct/CORUM) [PMID 12110673, 14681455, 25938092, 26297831]; ATP5F1D (IntAct/CORUM) [PMID 12110673, 14681455, 25938092, 26297831]; ATP5F1E (IntAct/CORUM) [PMID 12110673, 14681455, 25938092, 26297831]; ATP5F1EP2 (IntAct) [PMID 14681455, 25938092, 26297831]; ATP5IF1 (CORUM) [PMID 12110673]; ATP5MC1 (IntAct/CORUM) [PMID 12110673, 14681455, 25938092, 26297831]; ATP5MC2 (IntAct) [PMID 14681455, 25938092, 26297831]; ATP5MC3 (IntAct) [PMID 14681455, 25938092, 26297831]; ATP5ME (IntAct/CORUM) [PMID 12110673, 14681455, 25938092, 26297831]; ATP5MF (IntAct/CORUM) [PMID 12110673, 14681455, 25938092, 26297831]; ATP5MG (IntAct/CORUM) [PMID 12110673, 14681455, 25938092, 26297831]; ATP5MGL (IntAct) [PMID 14681455, 25938092, 26297831]; ATP5MJ (IntAct) [PMID 14681455, 25938092, 26297831]; ATP5MK (IntAct) [PMID 14681455, 25938092, 26297831]; ATP5PB (IntAct/CORUM) [PMID 12110673, 14681455, 25938092, 26297831]; ATP5PD (IntAct/CORUM) [PMID 12110673, 14681455, 25938092, 26297831]; ATP5PF (IntAct/CORUM) [PMID 12110673, 14681455, 25938092, 26297831]; ATP5PO (IntAct/CORUM) [PMID 12110673, 14681455, 25938092, 26297831]; MT-ATP6 (IntAct/CORUM) [PMID 12110673, 14681455, 25938092, 26297831]; MT-ATP8 (IntAct/CORUM) [PMID 12110673, 14681455, 25938092, 26297831].